# NONHSAG053267

Organism: Homo sapiens
Source: miEAA, NPInter mature

microRNAs (4):
hsa-miR-181b-3p, hsa-miR-4262, hsa-miR-491-3p, hsa-miR-543
